Organism: Homo sapiens
Source: Enrichr library TRANSFAC and JASPAR PWMs
Set type: genes with a predicted binding motif of a transcription factor near the promoter
Resource: http://jaspar.genereg.net/html/DOWNLOAD/

Genes (1363):
ACBD3, ADAT1, B3GNT9, KCNJ14, USP46, KLK3, ST6GALNAC2, TMEM11, CDC34, TRAP1, IQSEC2, UPK3A, CHST10, RBM8A, DNAJC30, FAT1, IFT20, COQ8B, ANTKMT, ELAVL1, DDI1, TFDP3, PLD1, MFAP2, CCDC144NL,
RBM19, KDM3B, STMP1, SPRR2D, ENTREP1, ODAD3, CARD11, DEFB119, PPP2CA, MIA, SPATA2, AGMO, RPA2, PGPEP1L, MBNL1, CCDC77, GON7, CRYBB3, DDAH1, PRLHR, PARVG, MBOAT4, TSC2, GTPBP4, MT1H,
RNF167, FAM181A, BHLHE40, PPFIA4, RXRB, PPP4C, PDXP, CCDC149, YOD1, BPY2B, NDUFA13, RUFY3, ZNF844, TNPO2, MAP4K1, LDB2, SIGLEC11, CACTIN, GLDN, ZBTB7A, TTL, LCNL1, REG3G, MCRIP2, MTMR4,
NDRG1, CITED4, XIRP2, MTHFS, UPP1, PLIN5, PRDM1, RASSF5, SLC25A23, KCTD1, TRAPPC3, UNC13D, KCTD19, SNRPN, GYPB, CNN1, HOMER3, PHKG1, ST3GAL5, RNASE6, CEMIP, ADRA1D, CRELD1, TMEM39B, PGP,
GJB4, EPDR1, KIF5C, LPCAT3, FUT5, NAA60, HHEX, GHRH, CCM2L, PIANP, SLC1A5, STK38, FXYD7, CTBP2, ULBP2, ADTRP, NHERF4, CIDEA, TMEM135, NXT2, GNB5, MROH6, TM4SF19, ESR2, TMEM119,
MTHFR, OBP2A, USP1, MET, FHIP1A, ATG2B, SH3BP2, LRG1, MAFF, BEX3, PASD1, POGK, GLYR1, SLC22A3, S1PR4, SEMA4G, SUGP2, MIOX, SLC2A8, FAM3C, GNPDA1, RAB3IL1, NGF, RNF166, RAB3GAP2,
TRMT5, TRIM61, ALPL, MARK3, TNFRSF10D, IL16, TXNRD3, CCDC73, PADI3, IL23A, WWOX, MYMK, CHI3L1, HROB, HEXIM1, CSGALNACT2, VGLL3, FPR2, WIZ, CAPN13, HHAT, SLC25A22, BPIFB1, CA10, C6orf132,
PGGHG, SNRPA, CDH26, ARHGEF7, CYC1, ZNF860, SLC45A3, NDUFC2, BANP, TRIM25, UTS2, UBA5, HS3ST1, SNAPC3, PPP1R3C, ZNF132, CPA4, EDEM1, TRPV1, PLXNB3, STX16, ALDOC, SLCO2B1, IRF1, AGBL3,
ADRA1A, NAA40, PRKAG3, STAU2, RGS9, MRPS17, THBS2, ZNF407, LMAN2L, SAE1, GGTLC2, GYS1, NUP107, IL20RA, TMEM132E, LOC100130932, FEZ2, VPS45, C1orf94, OPN5, MTFR1, ALDOA, OSCAR, THAP1, EFEMP2,
SFTPC, PHF24, ACRBP, SOD3, ZBTB41, IQCH, MRRF, CYREN, TXNRD1, NXF1, KHDRBS2, GALNT15, QARS, GGN, SARNP, MEPE, CLEC11A, HAVCR1, ALG2, KIZ, WDR5, KCNJ8, IL3RA, NPC1L1, IL7R,
PACSIN2, ACCSL, ZNF397, HBZ, HSD11B1L, BCAR1, APC, RNF25, CD59, CXADR, CCDC57, SRL, NPM3, EZR, TMOD3, SLC9A8, GTPBP1, CLDN3, LHFPL7, E2F1, IKBKG, TTF2, OPLAH, CENPM, ZSWIM7,
NRF1, LRRC25, KLK7, CTDP1, RNF187, DNASE1L2, ARPIN-AP3S2, NGRN, CRB3, CNN2, MAMSTR, SCML1, IFIT3, TLR9, MAGOHB, PTGER2, CCDC87, DDX55, SF3A1, ZNRF2, DCP2, MYL5, TPD52L2, BCDIN3D, GPC2,
IL13, EVC2, SNAP47, TMEM100, CHST15, TAF6L, F7, ESX1, IBA57, SAP30BP, PRR23C, DES, KRT25, RNF175, HNRNPR, CYB5R3, PLA2G4B, LCE2D, PLA2G10, METTL6, CATSPERT, DAW1, EXOC8, RAPGEF1, NDUFAF2,
BCAT1, PTAR1, MIOS, CHAC1, CERS1, GCHFR, CAMK2G, RUNX3, ARPIN, KCNJ2, RAD54L2, DPP4, AKAP10, HPCAL4, PLEKHM2, PPP6R2, KISS1, H4C16, PDCL3, SH2D5, SYPL2, UPK3B, IARS1, MOGAT1, CCR8,
KCNC4, MINDY3, FAP, GET4, PDK2, RASGEF1B, KDM4B, BRCC3, KICS2, GTF3C5, ELK4, TNFAIP3, TMEM62, ATRIP, MRPS2, SDS, NCOA7, CCRL2, JMY, CYP11B2, LDLR, WNT2B, ENPP6, GSR, SPTBN1,
STARD3, DAND5, BRCA2, LYG2, STAG3L3, SLC25A25, AIMP2, MT1G, TMLHE, STPG1, PATZ1, KDM8, TBX22, CBX1, DEGS2, VEPH1, ABR, TNNI3, SLC16A3, EIF2B4, BARD1, MZT2B, PHACTR3, SQSTM1, SLC6A6,
RBP4, LCN10, SOAT2, IL4, TGM3, ARHGEF10L, ROPN1B, AMMECR1, AKAP8L, JAKMIP2, GET1, DHX35, GMFG, ZNF554, SCARB2, CTTN, NCOA4, LOXL2, CLDND2, SLC16A1, PROCR, INPP5A, MRPL50, NTAN1, ARF5,
DRC3, PPRC1, CCR2, ACOX1, MAP1LC3A, FITM1, CD37, EIF3A, MRPL21, ZC3H11A, OLFM4, NDUFV2, PFKFB2, TNFRSF10B, ITM2C, PSMC3, DGKZ, TMEM116, GDAP1L1, ASPA, SYTL1, ANK1, ST6GAL2, VMP1, ZC3H12D,
PI4K2A, CCN1, CDKN1A, ADGRB1, USHBP1, KCNE1, HDAC3, PLEKHG2, AGMAT, GEMIN5, GCK, CROCC, FBP2, FKBPL, CASP5, NBPF3, TMEM132B, GRAMD1B, CHST11, UBAP2L, FAM217B, FXYD2, CD40LG, NUP133, RBP3,
SCML2, NR0B2, CFAP119, KATNIP, TNFRSF25, TRPM7, ZNF185, MADD, CATSPERD, CHRNB1, MYO7B, TFAP4, ATP5PB, TNFRSF8, CDK13, TDP1, ZNF683, TARM1, KIAA1614, PLA2G3, NAA38, ZMYND15, PROX1, KRTAP5-4, GDF15,
FMR1NB, DACT3, PPM1A, ADAM8, DOK7, FRMD8, HAS3, GDI1, ZNF503, ZAN, STK16, RASSF3, ZNF449, VPS33A, CERKL, RPL10A, C12orf76, RAX2, ZMAT5, RBMY1D, TLX3, SMR3A, RAD9A, CHLSN, EXOG,
ZKSCAN4, SCN4B, KCTD5, MUC1, PRMT2IP, SPACA4, CHCHD4, GPR146, SET, DBI, PSMB9, PAGE4, VPS18, PRAMEF17, PDE11A, GNAS, HNRNPL, PRDM15, MARCHF8, RAB20, FCHSD2, LDB3, P2RY6, PPM1J, FUNDC1,
ZNF254, SNORC, TALDO1, STOML1, ING5, CTSF, AQP12B, JMJD8, ANGPT1, CHCT1, CTSO, RBM47, CFI, USP35, CEBPA, CCDC17, SYNE2, TEKT3, ALYREF, BCL2L1, FECH, GCNT1, DBNDD1, CARD10, CD19,
MALSU1, CCDC107, UGT2B28, HMBS, ARPC2, ANKS1B, MFAP3L, SYBU, PCYT1B, HCP5, NUTM2F, VAV3, TLCD3B, RAF1, SLC26A2, CCNI, COPS4, HSDL2, SLC2A6, HERC6, RPLP1, LOC286238, MSTO1, WIF1, FSCN2,
CDR2L, PRR5, MT2A, ADGRG1, EFCAB9, SPOP, SIGLEC14, TMC5, MED13L, KCNA2, CIART, SFMBT1, LINC02870, UBE2M, LIF, ANO9, RFPL2, PDHB, KLC1, AKAP19, TTC28, PIK3R4, MAP3K11, ARAP1, CAMK1,
RIPK2, PPP2R2C, HLF, TTI1, COX19, STAG3L2, ACTMAP, TEX28, KRT9, KRTAP4-8, NHS, MMEL1, MCU, C16orf82, SPAG9, NFASC, PQBP1, PABPN1, FIMP1, XIAP, PIRT, CKAP5, AFF2, PNPLA6, GRP,
GRPR, COX7B, ARPC1A, TRIP4, PDZD9, NFKBIL1, FAM120C, NOSIP, FAM178B, PIGW, ADAD2, MYO15A, NADSYN1, LTB, BICRAL, SULT4A1, POP7, TMOD2, RASAL1, PSMD6, DGAT1, EFCAB11, DOK4, CARD14, DNASE2B,
WBP2, CCAR2, RHOT2, RAB12, NPPA, AIF1L, LMBR1L, LOC729020, PLD4, GCA, KIAA0513, CES5A, PLEKHG4, THYN1, TOX, OPCML, GRAMD2B, ANKK1, ACAN, OXLD1, BCL9L, BCL2L12, FAM181B, PNPLA2, TMEM175,
HTR3E, UBE2E3, DNAH11, IYD, SLC39A14, SLC67A1, ADORA3, BCL2A1, CLDN14, NOTCH3, SEPTIN9, ANKRD2, PAK6, VLDLR, KDM5C, GPR83, H2BW2, SPRED3, CINP, RGS3, C5orf34, NFRKB, UTP6, ZNF165, C1orf210,
PPP1R15A, MCF2L, UROC1, SASH1, ANKFN1, SLC30A5, C19orf18, DCTN1, SLC22A16, BPY2C, ZC3H18, MINAR1, NUMA1, CYP3A43, ZNF286A, CNR2, PARP12, LIAT1, GPR3, CCIN, MAP2K3, EOGT, GPANK1, NPNT, RORC,
GSDMB, PRAMEF16, AEBP1, SPHK2, CXCR3, DCK, FIGNL2, SLC41A3, DNASE1, PYROXD2, LHX5, ZBTB17, LOC100287428, TEDC1, GRB2, S100P, FOXRED2, MYL2, LARP6, PI4KB, SRPK3, ZNF117, SLC19A4P, STAT5B, CCDC117,
SCRN1, LMNB1, UGT2B4, SMPD3, NFIA, BABAM1, FAM241B, SEZ6, TUBGCP3, RIMBP3B, SPATA31J1, ALOX12B, SLC2A2, THRSP, RPS6KB1, TNKS2, ICAM2, ASB5, KIN, LNPK, EIF1AX, TMEM125, YTHDF3, PIK3C3, TLE5,
ARHGEF9, ARMH3, ARHGAP8, RPN2, RSPO4, CACUL1, IGFBP4, STARD8, KY, LRRC74A, PRDM4, KRT86, DYSF, TRAPPC6A, RAC2, PLXNA3, EBF2, FIS1, KANK2, LBX2, ZNF101, CORO2B, WDR82, RGMB, SYCN,
CNDP2, SYNPO, PABPC4L, SLC1A1, SLC18B1, CYTIP, CHCHD3, CRMP1, OPN4, DENND2B, IBTK, SSH3, ANAPC4, SLFN12, GPBP1L1, HAUS1, TGIF1, CDRT4, P4HTM, SERINC2, NDUFC2-KCTD14, IGFBP2, ACP1, SLC9B1, NPB,
ARHGAP27, PGBD3, SLC14A2, SHOC2, GRM8, GAS7, PCDH10, ITPKC, CHTOP, KRT82, EXTL3, FABP4, CMTM7, NR1D2, EPB41L1, CNOT3, FLRT2, TSLIG3A, RAB29, CCR7, PLEKHA4, ZUP1, BHLHE41, MYBPHL, WDR25,
ARSF, LBP, GNMT, EIF5A2, SCRT2, SLC15A4, NOS1, GMPPB, MANBA, TENT5B, RBMY1J, ZNF341, RIPOR2, KCNN4, UPB1, SLC27A3, IFT22, APOBEC3C, ZBTB45, NR1H2, GALNT13, CIRSR, EPPK1, STX2, TXLNG,
CEP57L1, CCDC85C, GFOD1, SEMA6B, XPNPEP2, SIGLEC15, TIMM44, AFF3, DDX27, KCTD18, BANF2, CASKIN2, CEP128, SOCS5, KLK12, NMNAT1, ZNF564, TRAF1, C2, ERICH1, TAF8, CALML5, HPDL, GPBAR1, GIP,
MS4A4A, IFT172, UGP2, FAM20A, FAAP24, CREB1, ENTPD7, BTBD1, GBP5, GYPE, CABLES2, SH3YL1, DNAI2, MTSS2, NIBAN3, CDKAL1, LRRC26, PRR23B, SLC49A3, FBXO2, RHOU, TSNARE1, PRELID3B, WDR59, GPR61,
SPN, ABCC11, ZNF583, EVC, CD7, TMEM52, ANXA2R, FAM131A, SAMD3, ANTXR2, KCNN1, PYCR2, MOG, SNTN, GDF1, XAF1, C18orf32, TMEM230, ABCB6, SULF1, OBP2B, RALGPS1, RAB5A, SP110, GLDC,
SPATA22, KLHL20, ANKRD20A4P, ZNF286B, TECPR2, ATP6V0D1, EID2B, OLIG1, ZNF687, SACK1B, CREG1, MAGEF1, TMEM161B, UGT2B11, COX15, BLID, REM1, NCOA2, NR3C1, CCL15, SATB2, PASK, KEAP1, STK40, MAB21L4,
PRDM6, SLC9A1, SLC43A3, GPN1, CDC42EP2, LOC55908, RTKN, LAD1, PIGC, CFAP68, KRT5, CARS1, GSTP1, LSAMP, ELAVL3, EPPIN, MVD, ZIM3, ICAM5, RBMY1F, NWD1, STX4, PRG3, SIRT2, ZNF236,
MED28, KCNN3, CD151, ALKAL2, TOP3B, GABRB3, LMO7, ENO1, PLBD1, GP2, NTN3, UBE2D2, CSNK1D, EPHA8, ZBTB40, WWP2, ZNF610, MPHOSPH10, ACTN3, TNIP2, NAGPA, ZKSCAN3, ANKRD20A2P, SORCS3, AKT2,
ALG3, PLB1, PLEKHG7, MEI1, ERICH3, AIFM3, CYTL1, PPARA, MTX1, ZCCHC14, CIMAP2, ZNF492, GABRA3, BSG, FUT3, TKTL1, RPS6KL1, HPS5, NOL9, PGBD1, IFT74, RTL8A, FAM111B, CLCNKB, SRC,
MCTS1, CT45A6, MROH8, PTCHD4, MDK, RRP8, TRAF5, TBC1D7, ACER2, MUC6, STMN1, SSBP1, TICAM1, MELTF, THEM5, LIPH, DHRS3, SERPINE1, KLF6, NNMT, MAPK3, MAB21L3, KIAA0930, ITPRIPL2, SLC20A2,
EPHA6, FLNB, VGF, SAPCD1, ADRB2, C2CD4D, PIGH, RBMY1E, PDE2A, TRMT10C, ATP5MC2, ZNF112, TRIP11, CCND3, FBXO17, CPNE2, PBX3, CDKN2C, ANKAR, KIF9, CC2D2B, BAX, KRT78, RPS18, NDUFA3,
ERAS, PDE4A, BATF3, PC, ASTN2, KCNMB4, DLX2, DHPS, VAV1, MANSC1, VPS35, PDPK1, RPSA, LGI1, ANKRD20A1, ACER1, TIMM21, EHD2, AGRP, LIAS, BEX4, C8orf74, ATP7A, CAMKK1, KIAA0040,
ARRDC1, EFNA3, FERRY3, TFEB, TMEM273, CFAP45, RECK, SYNRG, SMCR8, HMOX2, ALDH1L1, NEURL1, PDYN, TSSK6, EDEM3, C2CD4B, STAG3L1, CCDC88A, TOMM20, BRAT1, AHSA2P, CDC42EP5, LRRK1, TP53AIP1, EHF,
HLX, YIF1B, ABCC6, HAGHL, ZAR1L, ASIC5, LPP, LAMA3, PPP1CC, KRTAP10-2, CTSE, PIK3R5, TEN1, PSENEN, VIPR1, RWDD1, TGFBI, NDUFV3, EIF4G1, GPER1, S1PR5, KCNG1, OR2S2, LAMB3, ENPP4,
ZFPL1, BMERB1, WDR26, MEX3C, GSTK1, OASL, MGST2, TMEM63C, TNFRSF1A, IL40, LRRC8C, RHPN2, GNB3, RAB3B, SERF2, PATE4, USP28, CEP63, JAK3, RASAL3, SMAP2, INO80C, MZB1, S100A5, PLD6,
TOM1L2, DGCR6, RASL11A, EPB41, CRACR2A, EFNA1, RBM6, TMEM91, PTAFR, HERPUD1, TYMSOS, FAM124B, PDCD7, CYTH1, GPSM1, AKR1B1, CHTF18, TSC22D4, APLP2, PRR7, SLC22A11, ELF4, TMEM120B, PLEKHG5, RBPJ,
NUP188, DNAJA1, SYT17, RBMY1A1, HS2ST1, HSFX1, TOPBP1, IL1B, DORIP1, SHTN1, MRPL58, HNRNPD, MGRN1, RNF24, CRTAC1, INPP5J, RAG1, PDPR, SDF4, RPN1, ZNF552, ARFGEF2, PKD1L1-AS1, AIFM1, USP6NL,
C3orf52, UBE2R2, EML2, CD79A, GGT6, PML, NME6, RHEB, MBD3, DIP2B, SPOPL, PIK3AP1, ARL16, SPACA1, RCC2, CLYBL, CCT7, RBMY1B, GLO1, ST20, CNNM3, HSFX2, WBP1L, TTLL13, SLC30A6,
NIF3L1, BPY2, SAC3D1, SPRED1, NR2C1, ADGRB2, TTC3, ZSCAN18, VSIR, SNX31, USP9Y, DELE1, NEUROD2, RASGRP3, NAGLU, NSD1, CSF1, FLG, CD8A, ANKRD20A3P, NAMPT, TERF2, PCSK1N, RNASEK, CDC50B,
FUNDC2, TMEM161A, STAP2, SEMA3C, ZNF625, CD83, IGF2R, MRPL33, USP21, MIB2, UCKL1, GPR20, AMPD2, IGSF3, HDAC8, WDR24, CHID1, PRRG2, WDR62, NRP2, LEFTY2, HIF3A, MGP, TRUB1, CTNND2,
LAMP1, TPRA1, TRPV2, RASGEF1A, SETD3, IL32, MYO1G, TMEM171, CLUL1, SPNS1, SPEG, GAPDH, NLRC3

Gene set: LTF (human)
